Organism: Homo sapiens
Source: Harmonizome dataset Phosphosite Textmining Biological Term Annotations
Set type: biological term
Association: protein-biological term associations by occurrence of biological term in abstracts of publications describing phosphosite on protein
Measurement: association by text-mining

Genes (56):
- MYBL2 (MYB proto-oncogene like 2)
- GNA13 (G protein subunit alpha 13)
- PPP1R14A (protein phosphatase 1 regulatory inhibitor subunit 14A)
- RPS6KA5 (ribosomal protein S6 kinase A5)
- MAPK8 (mitogen-activated protein kinase 8)
- RGS18 (regulator of G protein signaling 18)
- ACE (angiotensin I converting enzyme)
- TP53 (tumor protein p53)
- TRPV4 (transient receptor potential cation channel subfamily V member 4)
- GRIA2 (glutamate ionotropic receptor AMPA type subunit 2)
- MAPK3 (mitogen-activated protein kinase 3)
- MYL12B (myosin light chain 12B)
- PRDX6 (peroxiredoxin 6)
- RAP1GAP2 (RAP1 GTPase activating protein 2)
- ACIN1 (apoptotic chromatin condensation inducer 1)
- SH3GL1 (SH3 domain containing GRB2 like 1, endophilin A2)
- LCP2 (lymphocyte cytosolic protein 2)
- MAPK14 (mitogen-activated protein kinase 14)
- PLA2G4A (phospholipase A2 group IVA)
- FPR2 (formyl peptide receptor 2)
- CHEK1 (checkpoint kinase 1)
- UHRF1 (ubiquitin like with PHD and ring finger domains 1)
- ELAVL1 (ELAV like RNA binding protein 1)
- VASP (vasodilator stimulated phosphoprotein)
- SHC1 (SHC adaptor protein 1)
- NOS3 (nitric oxide synthase 3)
- CFL1 (cofilin 1)
- MAPKAPK2 (MAPK activated protein kinase 2)
- FGFR1 (fibroblast growth factor receptor 1)
- JUN (Jun proto-oncogene, AP-1 transcription factor subunit)
- MAPK1 (mitogen-activated protein kinase 1)
- ALOX5 (arachidonate 5-lipoxygenase)
- GRIA1 (glutamate ionotropic receptor AMPA type subunit 1)
- H3C1 (H3 clustered histone 1)
- AKT1 (AKT serine/threonine kinase 1)
- GRIA3 (glutamate ionotropic receptor AMPA type subunit 3)
- CHEK2 (checkpoint kinase 2)
- HTRA2 (HtrA serine peptidase 2)
- CSF2RB (colony stimulating factor 2 receptor subunit beta)
- PPP1R12A (protein phosphatase 1 regulatory subunit 12A)
- SRC (SRC proto-oncogene, non-receptor tyrosine kinase)
- PRKDC (protein kinase, DNA-activated, catalytic subunit)
- ANXA2 (annexin A2)
- H2AX (H2A.X variant histone)
- GRIN1 (glutamate ionotropic receptor NMDA type subunit 1)
- PRKCD (protein kinase C delta)
- DARS1 (aspartyl-tRNA synthetase 1)
- RPA2 (replication protein A2)
- PLN (phospholamban)
- TRIM28 (tripartite motif containing 28)
- ELK1 (ETS transcription factor ELK1)
- ITGB3 (integrin subunit beta 3)
- TBXA2R (thromboxane A2 receptor)
- NFATC3 (nuclear factor of activated T cells 3)
- PLA2G6 (phospholipase A2 group VI)
- GSK3B (glycogen synthase kinase 3 beta)

Gene list: a2
